Relations of Homo sapiens ADCY6 in curated interaction databases, through Pathway Commons

ADCY6 interacts with ANKMY2 (IntAct/BioGRID) [PMID 28514442, 33961781]; ARPC1B (BioGRID) [PMID 36380368]; ATXN1 (IntAct/BioGRID/HPRD) [PMID 16713569]; B4GAT1 (IntAct/BioGRID) [PMID 28514442, 33961781]; C3orf52 (BioGRID) [PMID 33961781]; CAV1 (BioGRID) [PMID 21228062]; CD70 (IntAct/BioGRID) [PMID 28514442, 33961781]; CD81 (IntAct) [PMID 32900848]; CHRNA4 (BioGRID) [PMID 33961781]; CHRNA7 (BioGRID/HPRD) [PMID 12748066]; CHRNB2 (BioGRID) [PMID 33961781]; CLEC2B (BioGRID) [PMID 33961781]; CX3CL1 (BioGRID) [PMID 33961781]; DCAF6 (BioGRID) [PMID 36688959]; EXTL3 (BioGRID) [PMID 33961781]; GDPD5 (IntAct/BioGRID) [PMID 28514442]; GNAS (HPRD) [PMID 9228084]; GNB1 (BioGRID) [PMID 17110384]; GRIK5 (BioGRID) [PMID 33961781]; HNRNPH1 (BioGRID) [PMID 26760575]; HRAS (BioGRID) [PMID 30639242]; IPPK (IntAct/BioGRID) [PMID 28514442, 33961781]; KCNE3 (BioGRID) [PMID 33961781]; KCNMB3 (BioGRID) [PMID 33961781]; KRAS (BioGRID) [PMID 30639242, 34079125].
ADCY6 interacts with LGALS3 (IntAct/BioGRID) [PMID 26186194, 28514442, 33961781]; LGALS8 (IntAct/BioGRID) [PMID 26186194, 28514442, 33961781]; LGALS9B (BioGRID) [PMID 33961781]; LPAR1 (IntAct/BioGRID) [PMID 28514442]; MAMDC4 (BioGRID) [PMID 33961781]; MANSC1 (IntAct/BioGRID) [PMID 28514442]; NEUROG3 (IntAct/BioGRID) [PMID 28514442, 33961781]; NKAIN1 (BioGRID) [PMID 33961781]; OR10H2 (BioGRID) [PMID 33961781]; RAF1 (HPRD) [PMID 15470083]; RHOB (BioGRID) [PMID 31871319]; RHOC (BioGRID) [PMID 31871319]; RIGI (BioGRID) [PMID 32513696]; RNF149 (BioGRID) [PMID 33961781]; SLC31A1 (BioGRID) [PMID 33961781]; SLC39A4 (IntAct/BioGRID) [PMID 26186194, 28514442, 33961781]; SPAG16 (IntAct/BioGRID) [PMID 27173435]; SYNE4 (IntAct/BioGRID) [PMID 26186194, 28514442, 33961781]; TMEM74 (BioGRID) [PMID 33961781]; TNFRSF10A (BioGRID) [PMID 33961781]; TNFSF12 (BioGRID) [PMID 33961781]; TRIM25 (BioGRID) [PMID 29117863]; TRIM66 (BioGRID) [PMID 31753913]; TSPAN15 (BioGRID) [PMID 33961781]; TTYH1 (BioGRID) [PMID 33961781].
ADCY6 interacts with VAPA (IntAct/BioGRID) [PMID 30021884]; YIPF3 (IntAct/BioGRID) [PMID 28514442, 33961781]; ZNRF4 (IntAct/BioGRID) [PMID 28514442, 33961781].